GO term: fatty acid synthase complex
Species: Aspergillus nidulans FGSC A4
Database: Gene Ontology annotations
Description: A multienzyme complex that catalyses the synthesis of fatty acids from acetyl CoA.
Identifier: GO:0005835
Synonyms: cytosolic FAS complex; cytosolic fatty acid synthase complex; cytosolic type I FAS complex; cytosolic type I fatty acid synthase complex; FAS complex; fatty acid synthetase complex
Parent terms: is a intracellular protein-containing complex; is a catalytic complex
Aspect: cellular component
Evidence codes: IBA biological aspect of ancestor; IEA electronic annotation

Genes annotated directly (1):
- ANIA_07855 (uncharacterized protein): part of, IBA

Genes annotated directly: part of, IBA; IEA (4):
pkiC, stcK, ANIA_07873, ANIA_09408

Genes annotated directly: part of, IEA (5):
- ANIA_07880 (uncharacterized protein)
- ANIA_07856 (uncharacterized protein)
- pkiB
- ANIA_09407 (fatty acid synthase subunit fasA)
- stcJ
